Organism: Homo sapiens
Source: Harmonizome dataset Pathway Commons Protein-Protein Interactions
Set type: interacting protein
Association: protein-protein associations from low-throughput or high-throughput protein-protein interaction data
Measurement: association by data aggregation

Genes (104):
- SEC61A1 (SEC61 translocon subunit alpha 1)
- SIRAL1 (SIR2 antiphage like 1)
- ANXA2 (annexin A2)
- RIF1 (replication timing regulatory factor 1)
- FCGBP (Fc gamma binding protein)
- FLNB (filamin B)
- VAMP8 (vesicle associated membrane protein 8)
- EXOC3 (exocyst complex component 3)
- SELENBP1 (selenium binding protein 1)
- GSTP1 (glutathione S-transferase pi 1)
- RAD21 (RAD21 cohesin complex component)
- EEF1A1 (eukaryotic translation elongation factor 1 alpha 1)
- TRIM23 (tripartite motif containing 23)
- UNC119 (unc-119 lipid binding chaperone)
- DES (desmin)
- PTGDS (prostaglandin D2 synthase)
- SLC25A23 (solute carrier family 25 member 23)
- CAB39L (calcium binding protein 39 like)
- IGKC (immunoglobulin kappa constant)
- CKAP4 (cytoskeleton associated protein 4)
- STAB2 (stabilin 2)
- ACTB (actin beta)
- PMS2 (PMS1 homolog 2, mismatch repair system component)
- ALDOA (aldolase, fructose-bisphosphate A)
- TAF1D (TATA-box binding protein associated factor, RNA polymerase I subunit D)
- CKB (creatine kinase B)
- DDX47 (DEAD-box helicase 47)
- UBC (ubiquitin C)
- ZER1 (zyg-11 related cell cycle regulator)
- RAD23B (RAD23 nucleotide excision repair protein B)
- PARVA (parvin alpha)
- NT5C3B (5'-nucleotidase, cytosolic IIIB)
- FBXO32 (F-box protein 32)
- SERPINF1 (serpin family F member 1)
- CAPN5 (calpain 5)
- ELP6 (elongator acetyltransferase complex subunit 6)
- PARP12 (poly(ADP-ribose) polymerase family member 12)
- AGR2 (anterior gradient 2, protein disulphide isomerase family member)
- APLP1 (amyloid beta precursor like protein 1)
- STAP2 (signal transducing adaptor family member 2)
- EEF1G (eukaryotic translation elongation factor 1 gamma)
- TK1 (thymidine kinase 1)
- RPS16 (ribosomal protein S16)
- COPA (coat protein complex I subunit alpha)
- GRB7 (growth factor receptor bound protein 7)
- SMN2 (survival of motor neuron 2, centromeric)
- PTPRH (protein tyrosine phosphatase receptor type H)
- MAP2K6 (mitogen-activated protein kinase kinase 6)
- RRBP1 (ribosome binding protein 1)
- CLIC1 (CLIC family member 1)
- SPTAN1 (spectrin alpha, non-erythrocytic 1)
- ACTA1 (actin alpha 1, skeletal muscle)
- TAGLN (transgelin)
- RPS5 (ribosomal protein S5)
- RAPGEFL1 (Rap guanine nucleotide exchange factor like 1)
- ACER3 (alkaline ceramidase 3)
- RPS2 (ribosomal protein S2)
- ANXA7 (annexin A7)
- TAF1 (TATA-box binding protein associated factor 1)
- PLPP2 (phospholipid phosphatase 2)
- APRT (adenine phosphoribosyltransferase)
- NCF4 (neutrophil cytosolic factor 4)
- CUTA (cutA divalent cation tolerance homolog)
- VPS51 (VPS51 subunit of GARP complex)
- TLE1 (TLE family member 1, transcriptional corepressor)
- MLH1 (mutL homolog 1)
- IL20RA (interleukin 20 receptor subunit alpha)
- HSD17B3 (hydroxysteroid 17-beta dehydrogenase 3)
- TXN2 (thioredoxin 2)
- EIF2A (eukaryotic translation initiation factor 2A)
- AIFM1 (apoptosis inducing factor mitochondria associated 1)
- CDKN1A (cyclin dependent kinase inhibitor 1A)
- SCHIP1 (schwannomin interacting protein 1)
- MAX (MYC associated transcriptional regulator X)
- MYC (MYC proto-oncogene, bHLH transcription factor)
- NDRG1 (N-myc downstream regulated 1)
- FLNC (filamin C)
- ASS1 (argininosuccinate synthase 1)
- NDUFS8 (NADH:ubiquinone oxidoreductase core subunit S8)
- ABCC3 (ATP binding cassette subfamily C member 3)
- NONO (non-POU domain containing octamer binding)
- EEF2 (eukaryotic translation elongation factor 2)
- ANXA6 (annexin A6)
- LIMS1 (LIM zinc finger domain containing 1)
- PTP4A2 (protein tyrosine phosphatase 4A2)
- ABHD16A (abhydrolase domain containing 16A, phospholipase)
- TPRG1L (tumor protein p63 regulated 1 like)
- IGSF21 (immunoglobin superfamily member 21)
- TGM2 (transglutaminase 2)
- SQSTM1 (sequestosome 1)
- ACO2 (aconitase 2)
- MUC2 (mucin 2, oligomeric mucus/gel-forming)
- CTSB (cathepsin B)
- LGALS4 (galectin 4)
- ARAF (A-Raf proto-oncogene, serine/threonine kinase)
- ACTG1 (actin gamma 1)
- MYL6 (myosin light chain 6)
- ACTA2 (actin alpha 2, smooth muscle)
- GABARAP (GABA type A receptor-associated protein)
- ILK (integrin linked kinase)
- TP53 (tumor protein p53)
- PPP4C (protein phosphatase 4 catalytic subunit)
- ACTG2 (actin gamma 2, smooth muscle)
- NDFIP2 (Nedd4 family interacting protein 2)

Set: TMSB4X
thymosin beta 4, X-linked. This gene encodes an actin sequestering protein which plays a role in regulation of actin polymerization. The protein is also involved in cell proliferation, migration, and differentiation. This gene escapes X inactivation and has a homolog on chromosome Y. [provided by RefSeq, Jul 2008] (NCBI Entrez Gene Database, 7114)
Link: http://www.ncbi.nlm.nih.gov/gene/7114
